Organism: Homo sapiens
Source: miEAA, GO Annotations indirect mature

microRNAs (363):
hsa-miR-320d hsa-miR-135a-5p hsa-miR-584-3p hsa-miR-1912-3p hsa-miR-489-3p hsa-miR-190b-5p hsa-miR-556-5p hsa-miR-192-5p hsa-miR-133a-3p hsa-miR-335-3p hsa-miR-151a-3p hsa-miR-4277 hsa-miR-320a-3p hsa-miR-208a-5p hsa-miR-183-3p hsa-miR-7153-3p hsa-miR-30e-3p hsa-miR-520g-3p hsa-miR-31-5p hsa-miR-30d-5p hsa-miR-4692 hsa-miR-4452 hsa-miR-1238-3p hsa-miR-4796-3p hsa-miR-346
hsa-miR-8065 hsa-miR-24-3p hsa-miR-7150 hsa-miR-548az-5p hsa-miR-6788-5p hsa-miR-3689c hsa-miR-5196-3p hsa-miR-330-5p hsa-miR-205-5p hsa-miR-194-5p hsa-miR-128-3p hsa-miR-373-3p hsa-miR-764 hsa-miR-503-5p hsa-miR-23b-3p hsa-miR-365a-5p hsa-miR-4667-3p hsa-miR-3973 hsa-miR-4293 hsa-miR-6785-5p hsa-miR-20a-5p hsa-miR-4755-5p hsa-miR-548aj-3p hsa-miR-20b-5p hsa-miR-138-5p
hsa-miR-126-3p hsa-miR-512-5p hsa-miR-6739-5p hsa-miR-873-5p hsa-miR-30b-3p hsa-miR-92b-3p hsa-miR-7106-5p hsa-miR-761 hsa-miR-183-5p hsa-miR-3127-5p hsa-miR-5688 hsa-miR-4287 hsa-miR-122-5p hsa-miR-767-5p hsa-miR-548am-3p hsa-miR-132-3p hsa-miR-3679-3p hsa-miR-5585-5p hsa-miR-34b-5p hsa-miR-15a-3p hsa-miR-6733-5p hsa-miR-940 hsa-miR-506-3p hsa-miR-148a-3p hsa-miR-3937
hsa-miR-5088-3p hsa-miR-455-3p hsa-miR-30c-2-3p hsa-miR-34a-3p hsa-miR-548ah-5p hsa-miR-520h hsa-miR-129-5p hsa-miR-6792-3p hsa-miR-211-5p hsa-miR-9-5p hsa-miR-3199 hsa-let-7e-5p hsa-miR-181c-5p hsa-miR-296-5p hsa-miR-623 hsa-miR-6778-3p hsa-miR-582-3p hsa-miR-6513-5p hsa-miR-1261 hsa-miR-1273h-5p hsa-miR-5588-5p hsa-miR-5004-3p hsa-miR-451a hsa-miR-548j-3p hsa-miR-320c
hsa-miR-143-3p hsa-miR-7-5p hsa-miR-4673 hsa-miR-144-3p hsa-miR-3609 hsa-miR-6779-5p hsa-miR-7160-5p hsa-miR-1910-5p hsa-miR-6165 hsa-miR-548ae-3p hsa-miR-21-5p hsa-miR-30a-5p hsa-miR-5682 hsa-miR-660-3p hsa-miR-6508-5p hsa-miR-2114-5p hsa-miR-93-5p hsa-miR-6753-5p hsa-miR-199a-5p hsa-miR-4722-5p hsa-miR-1911-3p hsa-miR-627-3p hsa-miR-25-3p hsa-miR-596 hsa-miR-204-5p
hsa-miR-24-2-5p hsa-miR-519d-3p hsa-miR-4791 hsa-miR-942-5p hsa-miR-339-3p hsa-miR-34c-5p hsa-miR-4740-3p hsa-miR-582-5p hsa-miR-3153 hsa-miR-8080 hsa-miR-4514 hsa-miR-9-3p hsa-miR-375-3p hsa-miR-26a-1-3p hsa-miR-376c-3p hsa-miR-450a-1-3p hsa-miR-548c-3p hsa-miR-1909-3p hsa-miR-30d-3p hsa-miR-3910 hsa-miR-134-5p hsa-miR-7702 hsa-miR-423-5p hsa-miR-1295b-5p hsa-miR-548at-5p
hsa-miR-181b-5p hsa-miR-4763-3p hsa-miR-193a-5p hsa-miR-548aq-3p hsa-miR-4517 hsa-miR-8067 hsa-miR-139-5p hsa-miR-98-5p hsa-miR-519d-5p hsa-miR-33b-5p hsa-let-7c-5p hsa-miR-6887-3p hsa-miR-30c-5p hsa-miR-6754-5p hsa-miR-18a-5p hsa-miR-4728-5p hsa-miR-545-5p hsa-miR-5701 hsa-miR-519e-5p hsa-miR-92a-3p hsa-miR-5193 hsa-miR-383-3p hsa-miR-4493 hsa-miR-200a-3p hsa-miR-181a-5p
hsa-miR-365a-3p hsa-miR-1976 hsa-miR-526b-3p hsa-miR-5006-3p hsa-miR-490-5p hsa-miR-423-3p hsa-miR-124-3p hsa-miR-15b-5p hsa-miR-106b-5p hsa-miR-5695 hsa-miR-484 hsa-miR-935 hsa-miR-16-1-3p hsa-miR-6829-3p hsa-miR-548t-5p hsa-miR-3929 hsa-miR-338-5p hsa-miR-6836-3p hsa-miR-494-3p hsa-miR-19b-3p hsa-miR-149-3p hsa-miR-32-5p hsa-miR-200b-3p hsa-miR-26b-5p hsa-miR-30b-5p
hsa-miR-211-3p hsa-miR-1207-5p hsa-miR-6727-3p hsa-miR-4645-5p hsa-miR-3065-3p hsa-miR-605-3p hsa-miR-221-5p hsa-miR-410-3p hsa-miR-892b hsa-miR-657 hsa-miR-6722-3p hsa-miR-146a-5p hsa-miR-186-5p hsa-miR-4468 hsa-miR-548ah-3p hsa-miR-766-5p hsa-miR-4429 hsa-miR-223-3p hsa-miR-30c-1-3p hsa-miR-548n hsa-miR-3201 hsa-miR-4697-3p hsa-miR-1264 hsa-miR-130b-3p hsa-miR-107
hsa-miR-96-5p hsa-miR-18a-3p hsa-miR-4685-3p hsa-miR-5582-3p hsa-miR-4722-3p hsa-miR-543 hsa-miR-195-5p hsa-miR-34b-3p hsa-miR-4478 hsa-miR-148b-3p hsa-miR-133b hsa-miR-518a-5p hsa-miR-6783-5p hsa-miR-4521 hsa-miR-10b-5p hsa-miR-769-5p hsa-miR-193a-3p hsa-miR-141-3p hsa-miR-497-3p hsa-miR-497-5p hsa-miR-379-5p hsa-miR-215-5p hsa-miR-15a-5p hsa-miR-26a-5p hsa-miR-3622b-5p
hsa-miR-29c-3p hsa-miR-302b-3p hsa-miR-16-5p hsa-miR-887-5p hsa-miR-4691-5p hsa-miR-320b hsa-miR-708-5p hsa-miR-4773 hsa-miR-3130-5p hsa-miR-184 hsa-miR-4292 hsa-miR-3529-3p hsa-miR-30a-3p hsa-miR-182-5p hsa-miR-4783-5p hsa-miR-208b-5p hsa-miR-326 hsa-miR-665 hsa-miR-106a-5p hsa-miR-33a-5p hsa-miR-29a-3p hsa-miR-3140-3p hsa-miR-1229-3p hsa-miR-6832-3p hsa-miR-4270
hsa-miR-218-5p hsa-miR-34a-5p hsa-miR-181d-5p hsa-miR-203a-3p hsa-miR-5000-5p hsa-miR-19a-3p hsa-miR-200c-3p hsa-miR-4463 hsa-miR-4279 hsa-miR-6771-3p hsa-miR-630 hsa-miR-6757-5p hsa-miR-3689b-3p hsa-miR-4799-3p hsa-miR-6846-3p hsa-miR-103a-3p hsa-miR-136-5p hsa-miR-331-3p hsa-miR-6761-3p hsa-miR-6780a-5p hsa-miR-552-3p hsa-miR-4736 hsa-miR-548x-3p hsa-miR-196b-5p hsa-miR-152-3p
hsa-miR-7159-3p hsa-miR-365b-5p hsa-miR-8052 hsa-miR-6799-5p hsa-miR-6893-5p hsa-miR-4441 hsa-miR-1284 hsa-miR-6791-5p hsa-miR-6749-3p hsa-miR-449a hsa-miR-485-5p hsa-miR-6126 hsa-miR-448 hsa-miR-545-3p hsa-miR-224-5p hsa-miR-1827 hsa-miR-206 hsa-miR-3122 hsa-miR-661 hsa-miR-153-3p hsa-miR-335-5p hsa-miR-429 hsa-miR-4649-3p hsa-miR-191-5p hsa-miR-29b-3p
hsa-miR-4308 hsa-miR-1469 hsa-miR-1915-3p hsa-miR-8073 hsa-miR-4482-5p hsa-miR-3689a-3p hsa-miR-27b-3p hsa-miR-876-3p hsa-miR-6791-3p hsa-miR-6871-3p hsa-miR-6883-5p hsa-miR-1-3p hsa-miR-6747-3p hsa-miR-4793-5p hsa-miR-101-3p hsa-miR-125a-5p hsa-miR-193b-3p hsa-miR-515-5p hsa-miR-3913-5p hsa-miR-4720-5p hsa-miR-670-3p hsa-miR-222-5p hsa-miR-615-3p hsa-miR-6884-5p hsa-miR-155-5p
hsa-miR-17-3p hsa-let-7a-5p hsa-miR-7977 hsa-miR-148b-5p hsa-miR-1277-3p hsa-miR-17-5p hsa-miR-363-3p hsa-miR-30e-5p hsa-miR-495-3p hsa-miR-3184-3p hsa-miR-125b-5p hsa-miR-6808-5p hsa-miR-422a

microRNA set: negative regulation of anoikis (GO:2000811)
